# cold-induced sweating syndrome

Organism: Homo sapiens
Source: Rat Genome Database disease ontology annotations
Evidence codes: EXP inferred from experiment; IAGP association of genotype and phenotype

A syndrome that is characterized by profuse sweating induced by cold ambient temperature.

Genes annotated directly (4):
- CLCF1 (cardiotrophin like cytokine factor 1): EXP from CTD
- CRLF1 (cytokine receptor like factor 1): EXP from CTD; IAGP from ClinVar; IAGP from ClinVar PMID:24488861; 1 more
- KLHL7 (kelch like family member 7): EXP from CTD
- NOD2 (nucleotide binding oligomerization domain containing 2): IAGP from ClinVar PMID:25741868

Identifier: DOID:0060294
Synonyms: CISS; CNTF receptor-related disorders; cold-induced sweating; Crisponi syndrome; Sohar-Crisponi syndrome; tetanoform muscle contractions with characteristic face, camptodactyly, hyperthermia, and sudden death
Parent terms: is a autosomal recessive disease; is a syndrome; is a Fever; is a Facies; is a Hyperhidrosis; is a Congenital Hand Deformities; is a Trismus; is a Sudden Death; is a Dyskinesias
Child terms with annotated genes: cold-induced sweating syndrome 1 (1); cold-induced sweating syndrome 2 (1); cold-induced sweating syndrome 3 (1)
